Disease: Distal upper limb amyotrophy
Species: Homo sapiens
Database: DisGeNET, all sources
UMLS: C4021581
Class: Disease or Syndrome

Score 0.1 to 0.3 (8):
FLNC, GJB1, GAN, DYSF, MATR3, CEP126, INF2, CPLANE1
